hippo signaling (GO:0035329)
Homo sapiens, miEAA, GO Annotations indirect mature

microRNAs (525):
hsa-miR-181a-2-3p, hsa-miR-28-5p, hsa-miR-561-3p, hsa-miR-559, hsa-miR-3620-3p, hsa-miR-619-5p, hsa-miR-4755-3p, hsa-miR-4464, hsa-miR-6773-3p, hsa-miR-3140-5p, hsa-miR-138-5p, hsa-miR-2277-5p, hsa-miR-4537, hsa-miR-3913-5p, hsa-miR-548o-5p, hsa-miR-7150, hsa-miR-568, hsa-miR-6849-3p, hsa-miR-3934-5p, hsa-miR-6499-3p, hsa-miR-200b-5p, hsa-miR-29b-3p, hsa-miR-488-3p, hsa-miR-548ab, hsa-miR-6852-5p,
hsa-miR-374a-3p, hsa-miR-377-3p, hsa-miR-5088-5p, hsa-miR-548az-3p, hsa-miR-1343-5p, hsa-miR-4786-5p, hsa-miR-375-3p, hsa-miR-4659a-3p, hsa-miR-548b-5p, hsa-miR-1251-3p, hsa-miR-5088-3p, hsa-miR-101-5p, hsa-miR-4326, hsa-miR-6815-5p, hsa-miR-664a-5p, hsa-miR-3125, hsa-miR-4437, hsa-miR-3153, hsa-miR-623, hsa-miR-6876-5p, hsa-miR-548j-5p, hsa-miR-1273h-5p, hsa-miR-3139, hsa-miR-548aq-5p, hsa-miR-4714-5p,
hsa-miR-19b-3p, hsa-miR-6720-5p, hsa-miR-4272, hsa-miR-4789-5p, hsa-miR-548y, hsa-miR-6765-3p, hsa-miR-7703, hsa-miR-769-5p, hsa-miR-98-5p, hsa-miR-6792-5p, hsa-miR-939-5p, hsa-miR-369-3p, hsa-miR-6871-3p, hsa-miR-562, hsa-miR-181a-5p, hsa-miR-3150a-3p, hsa-miR-215-5p, hsa-miR-6847-5p, hsa-miR-4645-3p, hsa-miR-30c-1-3p, hsa-miR-4424, hsa-miR-4724-5p, hsa-miR-3974, hsa-miR-5187-3p, hsa-miR-548j-3p,
hsa-miR-129-5p, hsa-miR-6504-3p, hsa-miR-6825-5p, hsa-miR-661, hsa-miR-4648, hsa-miR-1276, hsa-miR-8063, hsa-miR-6856-3p, hsa-miR-548aj-5p, hsa-miR-500a-5p, hsa-miR-5692c, hsa-miR-302d-5p, hsa-miR-506-3p, hsa-miR-23b-3p, hsa-miR-3115, hsa-miR-6806-3p, hsa-miR-3916, hsa-miR-1266-3p, hsa-miR-3667-5p, hsa-miR-135b-3p, hsa-miR-130b-3p, hsa-miR-103a-3p, hsa-miR-548f-3p, hsa-miR-6784-3p, hsa-miR-6716-5p,
hsa-miR-424-3p, hsa-miR-3605-3p, hsa-miR-548ay-5p, hsa-miR-135a-3p, hsa-miR-3689b-3p, hsa-miR-4742-5p, hsa-miR-6811-3p, hsa-miR-4736, hsa-miR-6771-3p, hsa-miR-150-5p, hsa-miR-497-5p, hsa-miR-4698, hsa-miR-888-3p, hsa-miR-4697-3p, hsa-miR-29a-3p, hsa-miR-887-5p, hsa-miR-6513-5p, hsa-miR-4500, hsa-miR-7106-5p, hsa-miR-548ap-5p, hsa-miR-6801-5p, hsa-miR-3682-5p, hsa-miR-4668-5p, hsa-miR-204-5p, hsa-miR-1275,
hsa-miR-4279, hsa-miR-548ae-3p, hsa-miR-4722-3p, hsa-miR-4659b-3p, hsa-miR-513a-3p, hsa-miR-4653-5p, hsa-let-7d-5p, hsa-miR-548w, hsa-miR-6883-5p, hsa-miR-127-5p, hsa-miR-6867-5p, hsa-miR-4729, hsa-miR-548ae-5p, hsa-miR-6780a-3p, hsa-miR-6844, hsa-miR-7113-3p, hsa-miR-3157-5p, hsa-miR-302b-5p, hsa-miR-320a-3p, hsa-miR-373-3p, hsa-miR-6862-3p, hsa-miR-6507-5p, hsa-miR-92a-3p, hsa-miR-494-3p, hsa-miR-3121-3p,
hsa-miR-4755-5p, hsa-miR-6772-3p, hsa-miR-625-5p, hsa-miR-6857-3p, hsa-miR-128-3p, hsa-miR-4468, hsa-miR-3187-5p, hsa-miR-5089-5p, hsa-let-7g-5p, hsa-miR-5193, hsa-miR-1976, hsa-miR-616-5p, hsa-miR-548s, hsa-miR-21-5p, hsa-miR-548v, hsa-miR-6779-5p, hsa-miR-3659, hsa-miR-548am-3p, hsa-miR-1285-3p, hsa-miR-484, hsa-miR-548k, hsa-miR-5189-5p, hsa-miR-5589-5p, hsa-miR-4753-5p, hsa-miR-6807-5p,
hsa-miR-6727-3p, hsa-miR-199a-3p, hsa-miR-518c-3p, hsa-miR-6124, hsa-miR-181c-5p, hsa-miR-548bb-5p, hsa-miR-7111-5p, hsa-miR-4302, hsa-miR-3123, hsa-miR-424-5p, hsa-miR-25-3p, hsa-miR-363-5p, hsa-miR-548av-5p, hsa-miR-7157-5p, hsa-miR-512-5p, hsa-miR-766-3p, hsa-miR-107, hsa-miR-548p, hsa-miR-4795-3p, hsa-miR-548ah-3p, hsa-miR-4446-3p, hsa-miR-891a-3p, hsa-miR-4297, hsa-miR-6789-3p, hsa-miR-574-3p,
hsa-miR-141-3p, hsa-miR-3159, hsa-miR-1183, hsa-miR-510-3p, hsa-miR-548au-5p, hsa-miR-5697, hsa-miR-6778-5p, hsa-miR-202-3p, hsa-miR-125b-2-3p, hsa-miR-651-3p, hsa-miR-548e-3p, hsa-miR-5582-3p, hsa-miR-4310, hsa-miR-548am-5p, hsa-miR-185-5p, hsa-miR-4667-5p, hsa-miR-9-5p, hsa-miR-513c-3p, hsa-miR-6735-5p, hsa-miR-6763-5p, hsa-miR-29c-3p, hsa-miR-30c-2-3p, hsa-miR-548c-5p, hsa-miR-195-3p, hsa-miR-3910,
hsa-miR-30b-3p, hsa-miR-15b-5p, hsa-miR-6783-3p, hsa-miR-4525, hsa-miR-518f-3p, hsa-miR-5010-5p, hsa-miR-8085, hsa-miR-17-5p, hsa-miR-9500, hsa-miR-4252, hsa-miR-24-3p, hsa-miR-548x-5p, hsa-miR-6785-5p, hsa-miR-4251, hsa-miR-219a-1-3p, hsa-miR-5582-5p, hsa-miR-548m, hsa-miR-4723-3p, hsa-let-7c-3p, hsa-miR-4436b-3p, hsa-miR-186-3p, hsa-miR-548an, hsa-miR-548x-3p, hsa-miR-6768-3p, hsa-miR-133b,
hsa-miR-5006-3p, hsa-miR-4763-3p, hsa-miR-138-2-3p, hsa-miR-4728-5p, hsa-miR-877-5p, hsa-miR-193b-3p, hsa-miR-6864-3p, hsa-miR-335-5p, hsa-miR-548ar-5p, hsa-miR-6515-3p, hsa-miR-518a-3p, hsa-miR-6512-3p, hsa-miR-125a-3p, hsa-miR-532-3p, hsa-miR-503-3p, hsa-miR-548ar-3p, hsa-miR-6769b-3p, hsa-miR-15a-5p, hsa-miR-4268, hsa-miR-8089, hsa-miR-3148, hsa-miR-214-5p, hsa-miR-6879-5p, hsa-miR-186-5p, hsa-miR-545-3p,
hsa-miR-4433a-3p, hsa-miR-26b-5p, hsa-miR-4505, hsa-miR-548as-5p, hsa-miR-340-5p, hsa-miR-612, hsa-miR-802, hsa-miR-7151-5p, hsa-miR-6799-5p, hsa-miR-3928-5p, hsa-miR-6881-3p, hsa-miR-6838-5p, hsa-miR-590-3p, hsa-miR-5681a, hsa-miR-4722-5p, hsa-miR-4644, hsa-miR-4445-3p, hsa-miR-3165, hsa-miR-4439, hsa-let-7c-5p, hsa-miR-548ba, hsa-miR-1180-5p, hsa-miR-223-3p, hsa-miR-522-3p, hsa-miR-4781-3p,
hsa-miR-135a-5p, hsa-miR-4435, hsa-miR-4306, hsa-miR-1295a, hsa-miR-4477a, hsa-miR-1286, hsa-miR-548ag, hsa-miR-6745, hsa-miR-513b-5p, hsa-miR-6855-3p, hsa-miR-4458, hsa-miR-548ai, hsa-miR-6875-3p, hsa-miR-4761-5p, hsa-miR-4691-5p, hsa-miR-93-5p, hsa-miR-372-3p, hsa-miR-122-3p, hsa-miR-3119, hsa-miR-205-5p, hsa-miR-3606-3p, hsa-miR-4635, hsa-miR-196a-3p, hsa-miR-135b-5p, hsa-miR-548d-5p,
hsa-miR-1252-3p, hsa-miR-3121-5p, hsa-miR-5692b, hsa-miR-1224-3p, hsa-miR-16-5p, hsa-miR-3675-5p, hsa-miR-4446-5p, hsa-miR-548a-5p, hsa-miR-373-5p, hsa-miR-4646-5p, hsa-miR-4257, hsa-miR-31-5p, hsa-miR-18a-5p, hsa-miR-8055, hsa-miR-221-3p, hsa-miR-3185, hsa-miR-548a-3p, hsa-let-7f-5p, hsa-miR-518d-3p, hsa-miR-548aq-3p, hsa-miR-7977, hsa-miR-548ak, hsa-miR-6788-5p, hsa-miR-3160-5p, hsa-miR-4267,
hsa-miR-4700-3p, hsa-miR-1182, hsa-miR-548e-5p, hsa-miR-8054, hsa-miR-4503, hsa-miR-6847-3p, hsa-miR-4487, hsa-miR-766-5p, hsa-miR-4526, hsa-miR-660-3p, hsa-miR-3689c, hsa-miR-764, hsa-miR-4723-5p, hsa-miR-4668-3p, hsa-miR-4457, hsa-miR-3934-3p, hsa-miR-376a-3p, hsa-miR-3689a-3p, hsa-miR-1178-5p, hsa-let-7i-5p, hsa-miR-6077, hsa-miR-7111-3p, hsa-miR-215-3p, hsa-miR-10a-3p, hsa-miR-3614-3p,
hsa-miR-548aj-3p, hsa-miR-5682, hsa-miR-4433b-3p, hsa-miR-6749-3p, hsa-miR-3660, hsa-miR-641, hsa-miR-181b-5p, hsa-miR-2116-3p, hsa-miR-4746-3p, hsa-miR-4794, hsa-miR-6739-5p, hsa-miR-450a-1-3p, hsa-miR-5004-3p, hsa-miR-3183, hsa-miR-564, hsa-miR-574-5p, hsa-miR-570-5p, hsa-miR-501-5p, hsa-miR-4673, hsa-miR-4428, hsa-miR-3122, hsa-miR-4639-5p, hsa-miR-4662a-3p, hsa-miR-5787, hsa-miR-1343-3p,
hsa-miR-1233-5p, hsa-miR-624-3p, hsa-miR-4513, hsa-miR-383-3p, hsa-miR-371b-5p, hsa-miR-545-5p, hsa-miR-3714, hsa-miR-5698, hsa-miR-605-5p, hsa-miR-16-2-3p, hsa-miR-7151-3p, hsa-miR-338-5p, hsa-miR-6516-5p, hsa-miR-3158-3p, hsa-miR-548aw, hsa-miR-2467-3p, hsa-miR-3156-3p, hsa-miR-1207-5p, hsa-miR-6165, hsa-miR-548l, hsa-miR-4284, hsa-miR-4632-5p, hsa-miR-223-5p, hsa-miR-4709-3p, hsa-miR-4682,
hsa-miR-7843-5p, hsa-miR-19a-3p, hsa-miR-6809-5p, hsa-miR-224-3p, hsa-miR-5581-5p, hsa-miR-376b-3p, hsa-miR-346, hsa-miR-3672, hsa-let-7e-5p, hsa-miR-4713-5p, hsa-miR-6742-3p, hsa-miR-4703-3p, hsa-miR-6890-5p, hsa-miR-1257, hsa-miR-6870-5p, hsa-miR-5580-5p, hsa-miR-361-5p, hsa-miR-4654, hsa-miR-1324, hsa-miR-195-5p, hsa-miR-548ad-5p, hsa-miR-27a-3p, hsa-miR-708-5p, hsa-miR-548f-5p, hsa-miR-4769-5p,
hsa-miR-1261, hsa-let-7a-5p, hsa-miR-6730-5p, hsa-miR-455-3p, hsa-miR-6506-5p, hsa-miR-4793-3p, hsa-miR-1256, hsa-miR-200a-5p, hsa-miR-3926, hsa-miR-183-5p, hsa-miR-548i, hsa-miR-3190-5p, hsa-miR-3175, hsa-miR-518b, hsa-miR-3617-5p, hsa-miR-4301, hsa-miR-939-3p, hsa-miR-6865-3p, hsa-miR-630, hsa-miR-374a-5p, hsa-miR-7106-3p, hsa-miR-3646, hsa-miR-4700-5p, hsa-miR-1468-3p, hsa-miR-6747-3p,
hsa-miR-3921, hsa-miR-6859-5p, hsa-miR-6733-5p, hsa-miR-124-3p, hsa-miR-4530, hsa-miR-6780a-5p, hsa-miR-580-3p, hsa-miR-192-5p, hsa-miR-5197-3p, hsa-miR-873-5p, hsa-miR-4768-3p, hsa-miR-4519, hsa-miR-204-3p, hsa-miR-4665-5p, hsa-miR-1295b-3p, hsa-miR-6865-5p, hsa-miR-4775, hsa-miR-3136-5p, hsa-miR-652-3p, hsa-miR-374b-5p, hsa-miR-4479, hsa-miR-548h-5p, hsa-miR-4448, hsa-miR-132-3p, hsa-miR-8065,
hsa-miR-548g-5p, hsa-miR-548at-5p, hsa-miR-509-3p, hsa-miR-1236-3p, hsa-miR-4731-5p, hsa-miR-4779, hsa-miR-6514-3p, hsa-miR-3691-3p, hsa-miR-6860, hsa-miR-339-5p, hsa-miR-6792-3p, hsa-miR-508-5p, hsa-miR-211-5p, hsa-miR-200a-3p, hsa-miR-149-3p, hsa-let-7b-5p, hsa-miR-3924, hsa-miR-7114-3p, hsa-miR-6868-5p, hsa-miR-6731-5p, hsa-miR-759, hsa-miR-4748, hsa-miR-4645-5p, hsa-miR-653-5p, hsa-miR-4476
